Organism: Homo sapiens
Source: Rat Genome Database disease ontology annotations
Evidence codes: IAGP association of genotype and phenotype

Genes annotated directly (1):
- BDP1 (BDP1 general transcription factor IIIB subunit): IAGP from ClinVar; IAGP from OMIM; IAGP from ClinVar PMID:25741868; 1 more

Disease: autosomal recessive nonsyndromic deafness 112
An autosomal recessive nonsyndromic deafness characterized by postlingual progressive sensorineural hearing impairment that has material basis in homozygous or compound heterozygous mutation in the BDP1 gene on chromosome 5q13.2.
Identifier: DOID:0111637
Synonyms: autosomal recessive deafness 112; BDP1-RELATED CONDITION; DFNB112; HEARING LOSS, AUTOSOMAL RECESSIVE 112
Parent terms: is a autosomal recessive nonsyndromic deafness
